negative regulation of mitochondrial translation
Bos taurus, Gene Ontology annotations

Any process that stops, prevents, or reduces the frequency, rate or extent of the chemical reactions and pathways resulting in the formation of proteins by the translation of mRNA in a mitochondrion.

Identifier: GO:0070130
Synonyms: negative regulation of mitochondrial protein anabolism; negative regulation of mitochondrial protein biosynthesis; negative regulation of mitochondrial protein formation; negative regulation of mitochondrial protein synthesis
Parent terms: is a negative regulation of translation; is a regulation of mitochondrial translation
Regulates: negatively regulates mitochondrial translation
Aspect: biological process
Evidence codes: IEA electronic annotation

Genes annotated directly (1):
- MALSU1 (mitochondrial assembly of ribosomal large subunit 1): involved in, IEA
